CTCFL (CCCTC-binding factor like)
Homo sapiens, RegNetwork

Targets (202):
ABCA17P ABCA3 ACVRL1 ADPRS AIF1L ANKRD30BL APOC1 ARL2 ARVCF ASPSCR1 ATMIN ATP5MC2 BAG1 BCR BRCA1 C15orf40 CA5A CAMTA2 CBLL1 CCDC116 CCDC59 CCNL2 CD7 CDCA8 CERCAM
CIAO3 CIZ1 COG8 COL6A1 COMT CORO1C CRKL CRLF3 CSNK2B CXXC1 CYB561D1 DDX18 DESI2 DGCR6L DHRS13 DNAJC11 DNLZ DNM1 DNPH1 DPH7 DTL DYNLL1 EEF2K EIF1B EIF4EBP1
EPCIP-AS1 ETFB EXOSC6 FAM133B FAM3C FAM78A FBXO4 FCHSD2 FIBCD1 FTCD FUT3 G6PC1 GALNT10 GAPVD1 GNAZ GP1BB GPRC5C GPX2 HIRA HNRNPL HPCA IBA57 ITGB1BP1 KAT2B KDM3B
KLF1 KLHL22 LINC00240 LINC00910 LOC150776 LSR LYL1 LZTR1 MAP2K1 MAP2K7 MAP3K5 MAP3K6 MAPK1 MAPK8IP3 MEAF6 METTL25 MKNK2 MRPL20-AS1 MRPL40 MRPS12 MRPS33 MST1P2 MYLIP MYRF MZT2A
NABP2 NAE1 NBN NBPF1 NCOA4 NDC1 NDUFB10 NFE2L2 NIP7 NOL11 NOL7 NOM1 NOTUM NUDT1 NUP214 ODR4 PAXBP1 PCCB PEX1 PHAX PHF19 PI4KA POLR2J3 PPIL2 PPM1F
PPP4R3B PPP6C PRAME PRAME-AS PRKAA1 PRKAB1 PRPF6 PRSS50 PSMB9 PTP4A2 RAB36 RANBP1 RBM48 RCC1 REX1BD RHOT2 ROCK1P1 RPLP0 RPS20 RSAD1 RSPH14 SAE1 SARS2 SCAF8 SCAND1
SDF2L1 SEPTIN5 SERPIND1 SF1 SF3A3 SLC25A51 SLC2A5 SLC35B2 SNAP29 SNAPC5 SNHG7 SRP9 SRSF9 SRXN1 STAT5A STK4 STMP1 STXBP3 SULT2A1 TANGO2 TAP1 TBC1D14 TM2D3 TOMM6 TOP3B
TP53I3 TPR TRIM58 TRMT2A U2AF1 U2AF2 UBAC1 VARS1 VPS37D WDR18 WIPF2 WSB2 XYLB YDJC YTHDF2 ZCCHC4 ZDHHC5 ZIM2 ZNF212 ZNF280A ZNF280B ZNF385A ZNF398 ZNF425 ZNF554
ZSCAN12 ZSCAN25
